microRNA set: positive regulation of behavioral fear response (GO:2000987)
Species: Rattus norvegicus
Database: miEAA, GO Annotations indirect mature

microRNAs (1):
rno-miR-1-3p
